Set: TG(22:0/22:4(7Z,10Z,13Z,16Z)/20:2n6)
Species: Homo sapiens
Database: Harmonizome dataset HMDB Metabolites of Enzymes
Link: http://www.hmdb.ca/metabolites/HMDB46793
Set type: metabolite
Association: protein-metabolite associations by manual literature curation
Measurement: association by literature curation

Genes (34):
APOA1, APOA4, APOA5, APOB, APOC3, APOE, CD36, CEL, CES1, CETP, CPT1A, CPT1B, CPT2, DGAT1, DGAT2, LIPA, LIPC, LIPE, LIPF, LIPG, LPL, MGLL, MOGAT1, MOGAT2, MOGAT3,
MTTP, P4HB, PLB1, PNLIP, PNLIPRP1, PNLIPRP2, PNPLA3, PNPLA4, SLC27A1
